Organism: Homo sapiens
Source: DGIdb

Targets (5):
- FLT1 (fms related receptor tyrosine kinase 1): inhibitor; ChEMBL
- PDGFRA (platelet derived growth factor receptor alpha): inhibitor; ChEMBL
- KDR (kinase insert domain receptor): inhibitor; ChEMBL, TTD
- FLT4 (fms related receptor tyrosine kinase 4): inhibitor; ChEMBL
- PDGFRB (platelet derived growth factor receptor beta): inhibitor; ChEMBL, TTD

Compound: TAK-593
